# adenosine-tetraphosphatase activity

Organism: Bos taurus
Source: Gene Ontology annotations
Aspect: molecular function
Evidence codes: IEA electronic annotation

Catalysis of the reaction: adenosine 5'-tetraphosphate + H2O = phosphate + ATP + H+.

Genes annotated directly (1):
- PRUNE1 (prune exopolyphosphatase 1): enables, IEA

Identifier: GO:0047624
Parent terms: is a pyrophosphatase activity
